Organism: Mus musculus
Source: miEAA, NPInter mature

microRNAs (19):
- mmu-miR-138-1-3p
- mmu-miR-1933-3p
- mmu-miR-488-3p
- mmu-miR-203-3p
- mmu-miR-375-3p
- mmu-miR-320-3p
- mmu-miR-26b-3p
- mmu-miR-374b-3p
- mmu-miR-361-5p
- mmu-miR-369-3p
- mmu-miR-342-3p
- mmu-miR-760-3p
- mmu-miR-539-3p
- mmu-miR-9-3p
- mmu-miR-302b-3p
- mmu-miR-124-3p
- mmu-miR-802-5p
- mmu-miR-302c-3p
- mmu-miR-694

microRNA set: BC031181
